Signaling mediated by p38-gamma and p38-delta
Rattus norvegicus, NCI-Nature Pathway Interaction Database, Enrichment Map gene sets

Note: members projected from human orthologs

Genes (9):
- Ccnd1 (cyclin D1)
- Eef2k (eukaryotic elongation factor-2 kinase)
- Map2k3 (mitogen activated protein kinase kinase 3)
- Map2k6 (mitogen-activated protein kinase kinase 6)
- Mapk12 (mitogen-activated protein kinase 12)
- Mapk13 (mitogen activated protein kinase 13)
- Pkn1 (protein kinase N1)
- Snta1 (syntrophin, alpha 1)
- Stmn1 (stathmin 1)
